Neisseria meningitidis H44/76: curated Gene Ontology annotations
Source: UniProt-GOA
Evidence codes: EXP inferred from experiment; IDA direct assay

cell outer membrane (cellular component, GO:0009279)
- fhbP (Factor H binding protein): located in, EXP PMID:16785547

cell surface (cellular component, GO:0009986)
- nalP (Neisserial autotransporter lipoprotein NalP): located in, EXP PMID:16788193

extracellular region (cellular component, GO:0005576)
- nalP: located in, EXP PMID:14617158; located in, EXP PMID:23258267

protein-arginine rhamnosyltransferase activity (molecular function, GO:0106361)
- earP (Protein-arginine rhamnosyltransferase): enables, IDA (has input UniProtKB:E6MVW0) PMID:29440735
